Gene set: orthologue
Species: Homo sapiens
Database: Harmonizome dataset GeneRIF Biological Term Annotations
Set type: biological term
Association: gene-biological term associations from literature-supported statements describing functions of genes
Measurement: association by literature curation

Genes (37):
- NSFL1C (NSFL1 cofactor)
- STON2 (stonin 2)
- UHRF1 (ubiquitin like with PHD and ring finger domains 1)
- UBXN2B (UBX domain protein 2B)
- PON1 (paraoxonase 1)
- SLC75A1 (solute carrier family 75 member 1)
- AGO1 (argonaute RISC component 1)
- ATXN7 (ataxin 7)
- PRPF19 (pre-mRNA processing factor 19)
- PRPF3 (pre-mRNA processing factor 3)
- RRP36 (ribosomal RNA processing 36)
- ABCA7 (ATP binding cassette subfamily A member 7)
- PPP6C (protein phosphatase 6 catalytic subunit)
- DEFB103B (defensin beta 103B)
- BSPH1 (binder of sperm protein homolog 1)
- C1QA (complement C1q A chain)
- KRAS (KRas proto-oncogene, GTPase)
- PVR (PVR cell adhesion molecule)
- CLN3 (CLN3 lysosomal/endosomal transmembrane protein, battenin)
- SHPRH (SNF2 histone linker PHD RING helicase)
- SEC31B (SEC31 homolog B, COPII component)
- LGALS3 (galectin 3)
- TMEM11 (transmembrane protein 11)
- RNF8 (ring finger protein 8)
- CIMAP1A (ciliary microtubule associated protein 1A)
- NEDD9 (neural precursor cell expressed, developmentally down-regulated 9)
- AURKA (aurora kinase A)
- HCCS (holocytochrome c synthase)
- TP53 (tumor protein p53)
- FBH1 (F-box DNA helicase 1)
- FCGR3B (Fc gamma receptor IIIb)
- RHOA (ras homolog family member A)
- SCARB1 (scavenger receptor class B member 1)
- CHEK2 (checkpoint kinase 2)
- SLC25A24 (solute carrier family 25 member 24)
- LGALS9 (galectin 9)
- CRCP (CGRP receptor component)
